Organism: Homo sapiens
Source: Harmonizome dataset TISSUES Text-mining Tissue Protein Expression Evidence Scores
Set type: tissue
Association: protein-tissue associations from automated text-mining of biomedical literature
Measurement: association by text-mining

Genes (373):
PAM16, CCND1, CD5, MGAM, SLC35B2, CRNN, BCL6, SPG7, CD22, TNFRSF11A, SOX11, PHYH, HEBP1, CD19, BCL2, FUCA1, CD38, ISL1, PPY, IGHV4-39, HYLS1, GCG, ARTN, CD74, NUB1,
IGHV5-51, SOWAHA, LITAF, CXCR5, IGHV4-34, SST, TP53, ZSWIM5, FAS, SOX12, FCRL4, PCGF6, B3GAT1, CD79B, GSX2, TCL1A, LYZ, CDH4, SETMAR, MBIP, LYPLA1, BCL10, ITGAX, SLC22A16, ALPP,
CTSC, NKX2-2, CFAP90, ADGRG3, CD4, SPATC1, CXCL13, ALPL, CD79A, CD40, IGHV3-9, TNFRSF13C, AKAP17A, PGLYRP1, ALPG, RCC1, RPA3, GPRIN1, MALT1, PTPRC, CD1C, DRGX, INS, CCND3, CD37,
AKR7A2, HPGDS, PAX5, RB1, CYTH4, ITGA4, IQSEC1, PLXNA1, RPL18, CAT, TUBD1, BMI1, CDKN1B, HSPA4, SOD2, RING1, CCL18, ACHE, DLX1, PKLR, FCRL1, CDH7, CD9, TRAF7, CD68,
CD27, RPL10, PAXBP1, CHAT, NTN1, IGKC, CDH8, DNAH8, SEMA5A, ZNF503, NGFR, CDH20, IGLV3-19, PYGB, PYGL, DSPP, LBX1, CDH19, SAP18, PYGM, POU3F3, GPSM2, APCS, DRAXIN, PKM,
THEMIS, SOX4, ATM, STMN1, MFAP2, LHX9, ALK, ACP3, PRELID1, CDH12, HOXA6, BCL3, SELL, MAX, DLX5, IGHV3-21, ARNT2, GBX1, FCRLA, TYR, NCDN, IRF4, SH3GLB1, B2M, RNPS1,
PAX6, MS4A1, TPM1, CCND2, OAT, SHH, SPAG4, PCNA, MDM2, LHX1, CDK4, IRAG2, CDH9, PIGB, PNMA6A, CD1B, ICAM2, PPP2R1B, ELN, A1BG, VCX, NFKB2, ADSL, PAX2, VCX2,
PTPRZ1, RPTOR, PVALB, FTL, DSP, VCX3B, ACIN1, NGF, SYK, FTH1, TNFSF13B, UBQLN2, AMER1, VCX3A, TDP2, ICAM1, TFDP1, GSTA3, CD24, HOXA2, PDCD2, MNX1, GSTA4, GSTA2, PIM2,
TUBA1A, GSTA1, EBF1, LCK, BLNK, CDKN2A, CNOT8, GJB4, FSCN3, LZTS1, FOXB1, HDAC10, NKX2-1, FSCN2, IGF2BP3, TXN, TYRL, AMELY, STPG1, TFRC, CD70, PIP4K2A, PCDH8, SEPTIN1, CPVL,
CYLD, AMELX, RYBP, RICTOR, OLIG3, FKTN, GBX2, BAX, LHX2, ADAMTS2, CDC14A, CP, TH, GPX1, CDA, FCRL3, MARK1, PCDH7, PCDH9, ENTPD5, TMC1, ARF4, HOXD8, UBP1, RBP1,
NT5E, VCAM1, PFKM, GFAP, SEC61A1, FBF1, FUT4, CCL14, CD40LG, RNF2, HOXD1, MECOM, SIGLEC10, CCNK, SERPINA9, TNFRSF10D, REL, FN1, BIRC3, PCSK1N, NPS, KLF10, CD52, TNFRSF10C, IGLV7-43,
MSC, NKX6-1, PYY, POLM, POU2F2, MLF1, MFAP5, LIF, ARF1, LHX5, IGHMBP2, PIGT, SKP1, PGM2, MPEG1, DAP, INSRR, CD72, DBX1, BTK, CALM3, CALM2, CALM1, PAG1, GSX1,
GNB1L, STRBP, NEUROD6, SOX13, SLC32A1, CD69, FAIM2, MGP, ABRA, IL4I1, ING3, IL1A, CDT1, FEZF1, SGTA, LRRC4C, ODF1, FLVCR2, MADCAM1, CD44, KRT15, SELENOM, RGN, NRCAM, ACTB,
INTU, IGH, NCAN, RBFOX3, LMO2, CHIT1, ABCG4, GJB3, CSF3, NODAL, GCSAM, FGR, ASCL1, ACTG1, AATF, KIRREL2, VIL1, MAP2, RXRG, ITGAL, MAP1A, CDK20, MRO, TECTA, CD34,
FGF19, CDK6, KCNIP4, ITGB1, ITGAE, ELAVL1, PAX3, ST8SIA2, EIF4EBP1, TTN, CSN1S1, CTSS, GSR, PTPRD, PTPN12, CS, CTSD, PTPN11, TNNT2, GDNF, FLT1, GPX5, GPX4

Gene list: mantle
A fold or lobe or pair of lobes of the body wall of a mollusk or brachiopod that in shell-bearing forms lines the shell and bears shell-secreting glands. (BRENDA Tissue and Enzyme Source Ontology, BTO_0000825)
